empty sella syndrome
Rattus norvegicus, Rat Genome Database disease ontology annotations

A condition when the SELLA TURCICA is not filled with pituitary tissue. The pituitary gland is either compressed, atrophied, or removed. There are two types: (1) primary empty sella is due a defect in the sella diaphragm leading to arachnoid herniation into the sellar space; (2) secondary empty sella is associated with the removal or treatment of PITUITARY NEOPLASMS.

Identifier: DOID:3642
Synonyms: empty sella syndromes; Empty Sella Turcica; Empty Sella Turcicas; Empty Sella Turcica Syndrome; Primary Empty Sella Syndrome; secondary empty sella syndrome
Parent terms: is a syndrome; is a pituitary gland disease
Evidence codes: ISO sequence orthology

Genes annotated directly (2):
- Lamb1 (laminin subunit beta 1): ISO from ClinVar
- Vsx1 (visual system homeobox 1): ISO from CTD PMID:15051220
